Organism: Canis lupus familiaris
Source: Gene Ontology annotations
Aspect: molecular function
Evidence codes: IEA electronic annotation

Genes annotated directly (2):
- VKORC1 (vitamin K epoxide reductase complex subunit 1): enables, IEA
- VKORC1L1 (vitamin K epoxide reductase complex subunit 1 like 1): enables, IEA

Further genes annotated to more specific terms (3):
- RRM1 (ribonucleotide reductase catalytic subunit M1)
- RRM2 (ribonucleotide reductase regulatory subunit M2)
- RRM2B (ribonucleotide reductase regulatory TP53 inducible subunit M2B)

GO term: oxidoreductase activity, acting on CH or CH2 groups, disulfide as acceptor
Catalysis of an oxidation-reduction (redox) reaction in which a CH2 group acts as a hydrogen or electron donor and reduces a disulfide group.
Identifier: GO:0016728
Synonyms: oxidoreductase activity, acting on CH or CH2 groups, disulphide as acceptor
Parent terms: is a oxidoreductase activity, acting on CH or CH2 groups
Child terms with annotated genes: vitamin-K-epoxide reductase (warfarin-sensitive) activity (2); vitamin-K-epoxide reductase (warfarin-insensitive) activity (1); ribonucleoside-diphosphate reductase activity (3)
